Organism: Danio rerio
Source: Alliance of Genome Resources disease annotations
Evidence codes: IEA electronic annotation

Associated genes (4):
- carm1 (coactivator associated arginine methyltransferase 1): marker via orthology, IEA based on Carm1 (Rno)
- hnf1a (HNF1 homeobox a): implicated via orthology, IEA based on HNF1A (Hsa); IEA based on HNF1A (Hsa), Hnf1a (Rno)
- hp (haptoglobin): marker via orthology, IEA based on Hp (Rno)
- ptpn11a (protein tyrosine phosphatase non-receptor type 11a): implicated via orthology, IEA based on Ptpn11 (Mmu)

Disease: hepatocellular adenoma
A liver benign neoplasm that is located in liver cells and that is composed_of epithelial tissue in which tumor cells form glands or glandlike structures.
Identifier: DOID:0050868
Synonyms: Benign Hepatoma; benign hepatomas; hepatocellular adenomas; liver cell adenoma; liver cell adenomas
Parent terms: is a adenoma; is a liver benign neoplasm
Child terms with annotated genes: familial hepatic adenoma (1)
